primary heart field specification
Gallus gallus, Gene Ontology annotations

The process that results in the delineation of a specific region of the lateral mesoderm into the area which will form the primary beating heart tube. In mammals the primary heart field gives rise to the left ventricle.

Identifier: GO:0003138
Synonyms: FHS specification; first heart field specification
Parent terms: is a heart field specification
Aspect: biological process
Evidence codes: IEA electronic annotation

Genes annotated directly (1):
- WNT11 (Wnt family member 11): involved in, IEA
